Organism: Homo sapiens
Source: miEAA, GO Annotations indirect mature

microRNAs (643):
hsa-miR-6763-5p, hsa-miR-1913, hsa-miR-4691-5p, hsa-miR-548aw, hsa-miR-548h-5p, hsa-miR-15a-5p, hsa-miR-514b-5p, hsa-let-7c-5p, hsa-miR-6848-5p, hsa-miR-1287-3p, hsa-miR-873-5p, hsa-miR-876-3p, hsa-miR-93-5p, hsa-miR-3150a-3p, hsa-miR-645, hsa-miR-6086, hsa-miR-1224-3p, hsa-miR-224-5p, hsa-miR-4261, hsa-miR-4434, hsa-miR-4781-3p, hsa-miR-6127, hsa-miR-302c-3p, hsa-miR-548ab, hsa-miR-34b-5p,
hsa-miR-5002-3p, hsa-miR-4695-5p, hsa-miR-21-5p, hsa-miR-5703, hsa-miR-497-5p, hsa-miR-520d-5p, hsa-miR-622, hsa-miR-6849-3p, hsa-miR-1827, hsa-miR-3944-5p, hsa-miR-1255a, hsa-miR-520e-3p, hsa-miR-3973, hsa-miR-7703, hsa-miR-5186, hsa-miR-520b-3p, hsa-miR-6742-3p, hsa-miR-218-5p, hsa-miR-6751-5p, hsa-miR-764, hsa-miR-6819-5p, hsa-miR-548ak, hsa-miR-4469, hsa-miR-3612, hsa-miR-6499-5p,
hsa-miR-1295b-3p, hsa-miR-4709-3p, hsa-miR-340-5p, hsa-miR-548f-5p, hsa-miR-3689b-3p, hsa-miR-4644, hsa-miR-759, hsa-miR-4451, hsa-miR-27b-3p, hsa-miR-200c-3p, hsa-miR-4651, hsa-miR-130a-3p, hsa-miR-504-3p, hsa-miR-34a-5p, hsa-miR-153-5p, hsa-miR-5000-5p, hsa-let-7e-3p, hsa-miR-5002-5p, hsa-miR-199a-3p, hsa-miR-1306-3p, hsa-miR-6842-3p, hsa-miR-7706, hsa-miR-186-5p, hsa-miR-642a-3p, hsa-miR-342-5p,
hsa-miR-557, hsa-miR-5006-5p, hsa-miR-545-3p, hsa-miR-503-5p, hsa-miR-4796-3p, hsa-miR-6130, hsa-miR-29a-3p, hsa-miR-3529-3p, hsa-miR-424-5p, hsa-miR-4480, hsa-miR-548ah-5p, hsa-miR-548i, hsa-miR-940, hsa-miR-4647, hsa-let-7g-5p, hsa-miR-4680-5p, hsa-miR-450b-5p, hsa-miR-3916, hsa-miR-4747-5p, hsa-miR-6842-5p, hsa-miR-1468-3p, hsa-miR-6751-3p, hsa-miR-17-5p, hsa-miR-3978, hsa-miR-548aq-5p,
hsa-miR-197-3p, hsa-miR-371a-5p, hsa-miR-302a-3p, hsa-miR-655-5p, hsa-miR-6752-5p, hsa-miR-6851-5p, hsa-miR-641, hsa-miR-4745-3p, hsa-miR-4254, hsa-miR-6510-5p, hsa-miR-526b-3p, hsa-miR-3617-5p, hsa-miR-6794-5p, hsa-miR-15b-3p, hsa-miR-513a-5p, hsa-miR-218-1-3p, hsa-miR-192-5p, hsa-miR-92a-3p, hsa-miR-6780a-5p, hsa-miR-330-3p, hsa-miR-126-3p, hsa-miR-6783-5p, hsa-miR-3170, hsa-miR-203a-5p, hsa-miR-6792-3p,
hsa-miR-3159, hsa-miR-1301-3p, hsa-miR-4766-5p, hsa-miR-6853-5p, hsa-miR-6507-5p, hsa-miR-3652, hsa-miR-582-5p, hsa-miR-3609, hsa-miR-548bb-5p, hsa-miR-3664-3p, hsa-let-7a-5p, hsa-miR-32-3p, hsa-miR-6804-5p, hsa-miR-4678, hsa-miR-98-5p, hsa-miR-874-3p, hsa-miR-3622b-5p, hsa-miR-6774-5p, hsa-miR-4662b, hsa-miR-520a-3p, hsa-miR-101-3p, hsa-miR-215-5p, hsa-miR-7152-3p, hsa-miR-668-5p, hsa-miR-208b-3p,
hsa-miR-3680-3p, hsa-miR-3667-5p, hsa-miR-4280, hsa-miR-6878-5p, hsa-miR-6795-5p, hsa-miR-548ap-5p, hsa-miR-3690, hsa-miR-877-3p, hsa-miR-507, hsa-miR-4325, hsa-miR-2682-5p, hsa-miR-26b-5p, hsa-miR-5696, hsa-miR-1182, hsa-miR-525-5p, hsa-miR-200b-3p, hsa-miR-7855-5p, hsa-miR-671-5p, hsa-miR-1275, hsa-miR-5010-5p, hsa-miR-4425, hsa-miR-3153, hsa-miR-5692b, hsa-miR-744-5p, hsa-miR-559,
hsa-miR-497-3p, hsa-miR-3187-3p, hsa-miR-1910-3p, hsa-miR-6864-5p, hsa-miR-30e-5p, hsa-miR-541-5p, hsa-miR-1273h-5p, hsa-miR-3202, hsa-miR-4311, hsa-miR-301a-3p, hsa-miR-3650, hsa-miR-30d-5p, hsa-miR-6856-5p, hsa-miR-194-3p, hsa-miR-6758-5p, hsa-miR-5690, hsa-miR-6744-5p, hsa-miR-4306, hsa-miR-3152-3p, hsa-miR-6867-5p, hsa-miR-3065-5p, hsa-miR-221-3p, hsa-miR-1185-1-3p, hsa-miR-7847-3p, hsa-miR-548ay-5p,
hsa-miR-219b-5p, hsa-miR-3662, hsa-miR-574-5p, hsa-miR-195-5p, hsa-miR-1185-2-3p, hsa-miR-372-5p, hsa-miR-4755-3p, hsa-miR-8060, hsa-miR-8085, hsa-miR-3934-5p, hsa-miR-4723-5p, hsa-miR-5787, hsa-miR-599, hsa-miR-6499-3p, hsa-miR-190a-3p, hsa-miR-4517, hsa-miR-335-3p, hsa-miR-129-2-3p, hsa-miR-4711-5p, hsa-miR-18a-3p, hsa-miR-4472, hsa-miR-32-5p, hsa-miR-520a-5p, hsa-miR-520d-3p, hsa-miR-7162-3p,
hsa-miR-8077, hsa-miR-6760-5p, hsa-miR-589-3p, hsa-miR-4478, hsa-miR-590-3p, hsa-miR-3688-3p, hsa-miR-1178-3p, hsa-miR-6722-3p, hsa-miR-4488, hsa-miR-5698, hsa-miR-143-5p, hsa-let-7e-5p, hsa-miR-4635, hsa-miR-449b-3p, hsa-miR-4260, hsa-miR-3121-5p, hsa-miR-129-5p, hsa-miR-6883-5p, hsa-miR-548am-5p, hsa-miR-125a-3p, hsa-miR-214-3p, hsa-miR-4270, hsa-miR-4505, hsa-miR-3689c, hsa-miR-4697-5p,
hsa-miR-5693, hsa-miR-579-3p, hsa-miR-6859-5p, hsa-miR-1247-3p, hsa-miR-2278, hsa-miR-3663-5p, hsa-miR-3646, hsa-miR-4299, hsa-miR-1250-3p, hsa-miR-1245b-3p, hsa-miR-6884-5p, hsa-miR-6736-5p, hsa-miR-5196-5p, hsa-miR-5191, hsa-miR-302d-5p, hsa-miR-2054, hsa-miR-7106-5p, hsa-miR-3613-3p, hsa-miR-660-3p, hsa-miR-664b-3p, hsa-miR-5197-3p, hsa-miR-33a-5p, hsa-miR-129-1-3p, hsa-miR-4793-3p, hsa-miR-92b-3p,
hsa-miR-433-3p, hsa-miR-374b-3p, hsa-miR-4524b-5p, hsa-miR-106b-5p, hsa-miR-100-5p, hsa-miR-487b-3p, hsa-miR-650, hsa-miR-4732-5p, hsa-miR-1226-5p, hsa-miR-4524a-5p, hsa-miR-346, hsa-miR-203a-3p, hsa-miR-193b-3p, hsa-miR-760, hsa-miR-4749-3p, hsa-miR-4664-5p, hsa-miR-3689d, hsa-miR-193a-3p, hsa-miR-3179, hsa-miR-5692c, hsa-miR-3929, hsa-miR-4728-5p, hsa-miR-199a-5p, hsa-miR-4290, hsa-miR-411-5p,
hsa-miR-4650-5p, hsa-miR-3924, hsa-miR-4291, hsa-miR-3926, hsa-miR-363-3p, hsa-miR-548s, hsa-let-7b-5p, hsa-miR-3197, hsa-miR-4510, hsa-miR-372-3p, hsa-miR-3125, hsa-miR-371b-3p, hsa-miR-5589-3p, hsa-miR-548j-5p, hsa-miR-7158-3p, hsa-miR-31-3p, hsa-miR-205-5p, hsa-miR-583, hsa-miR-3175, hsa-miR-548aj-5p, hsa-miR-3671, hsa-miR-508-5p, hsa-miR-4516, hsa-miR-302d-3p, hsa-miR-3160-5p,
hsa-miR-4531, hsa-miR-888-5p, hsa-miR-423-3p, hsa-miR-1205, hsa-miR-665, hsa-miR-4485-5p, hsa-miR-491-5p, hsa-miR-6874-3p, hsa-miR-181a-5p, hsa-miR-6843-3p, hsa-miR-3180, hsa-miR-6818-3p, hsa-miR-30b-3p, hsa-miR-10a-3p, hsa-miR-6799-3p, hsa-miR-1303, hsa-miR-3908, hsa-miR-4455, hsa-miR-942-5p, hsa-miR-3921, hsa-miR-208b-5p, hsa-miR-3622a-3p, hsa-miR-6722-5p, hsa-miR-6887-5p, hsa-miR-373-3p,
hsa-miR-125b-1-3p, hsa-miR-125b-5p, hsa-miR-892b, hsa-miR-548ad-5p, hsa-miR-5011-5p, hsa-miR-761, hsa-miR-1207-5p, hsa-miR-4458, hsa-miR-588, hsa-let-7d-5p, hsa-miR-766-3p, hsa-miR-4534, hsa-miR-421, hsa-miR-6765-3p, hsa-miR-296-3p, hsa-miR-203b-3p, hsa-miR-3928-3p, hsa-miR-5193, hsa-miR-513c-5p, hsa-miR-548a-5p, hsa-miR-548x-5p, hsa-miR-4519, hsa-miR-155-5p, hsa-miR-7154-5p, hsa-miR-1538,
hsa-miR-6852-3p, hsa-miR-6760-3p, hsa-miR-6511a-5p, hsa-miR-6129, hsa-miR-4430, hsa-miR-92a-2-5p, hsa-miR-4725-3p, hsa-miR-33a-3p, hsa-miR-1909-3p, hsa-miR-3185, hsa-miR-6870-5p, hsa-miR-890, hsa-miR-132-5p, hsa-miR-524-5p, hsa-miR-3184-5p, hsa-miR-198, hsa-miR-6732-5p, hsa-miR-6077, hsa-miR-519d-3p, hsa-miR-548c-5p, hsa-miR-6133, hsa-miR-33b-5p, hsa-miR-922, hsa-miR-548g-5p, hsa-miR-6744-3p,
hsa-miR-6740-5p, hsa-miR-7854-3p, hsa-miR-3178, hsa-miR-6855-5p, hsa-miR-124-3p, hsa-miR-520c-3p, hsa-miR-324-3p, hsa-miR-875-5p, hsa-miR-3622b-3p, hsa-miR-1972, hsa-miR-4426, hsa-miR-6825-5p, hsa-miR-499a-5p, hsa-miR-7515, hsa-let-7i-5p, hsa-miR-4433a-3p, hsa-miR-20b-5p, hsa-miR-548o-5p, hsa-miR-125a-5p, hsa-miR-181b-5p, hsa-miR-4271, hsa-miR-302b-5p, hsa-miR-3163, hsa-miR-548w, hsa-miR-99b-5p,
hsa-miR-4500, hsa-miR-664a-3p, hsa-miR-6165, hsa-miR-210-5p, hsa-miR-1281, hsa-miR-1343-5p, hsa-miR-608, hsa-miR-6757-5p, hsa-miR-635, hsa-miR-7109-5p, hsa-miR-3134, hsa-miR-4649-3p, hsa-miR-2276-5p, hsa-miR-6873-5p, hsa-miR-548b-5p, hsa-miR-4663, hsa-miR-642a-5p, hsa-miR-4653-5p, hsa-miR-1237-5p, hsa-miR-429, hsa-miR-483-5p, hsa-miR-6880-5p, hsa-miR-6846-5p, hsa-miR-1321, hsa-miR-7-5p,
hsa-miR-548ar-5p, hsa-miR-410-3p, hsa-miR-4701-3p, hsa-miR-3180-3p, hsa-miR-4525, hsa-miR-7976, hsa-miR-145-5p, hsa-miR-6746-5p, hsa-miR-6739-5p, hsa-miR-1291, hsa-miR-6749-3p, hsa-miR-6838-5p, hsa-miR-122-5p, hsa-miR-148b-5p, hsa-miR-138-5p, hsa-miR-7110-5p, hsa-miR-193b-5p, hsa-miR-367-3p, hsa-miR-30c-5p, hsa-miR-6893-5p, hsa-miR-484, hsa-miR-1199-5p, hsa-miR-542-3p, hsa-miR-6831-5p, hsa-miR-4753-3p,
hsa-miR-140-3p, hsa-miR-222-3p, hsa-miR-8080, hsa-miR-30a-5p, hsa-miR-449c-5p, hsa-miR-320a-3p, hsa-miR-3116, hsa-miR-412-3p, hsa-miR-548m, hsa-miR-8082, hsa-miR-3614-5p, hsa-miR-5572, hsa-miR-107, hsa-miR-4441, hsa-miR-126-5p, hsa-miR-6803-5p, hsa-miR-4303, hsa-miR-3619-5p, hsa-miR-4447, hsa-miR-510-5p, hsa-miR-103a-3p, hsa-miR-944, hsa-miR-8071, hsa-miR-16-5p, hsa-miR-99a-5p,
hsa-miR-302e, hsa-miR-30b-5p, hsa-miR-520h, hsa-miR-6892-3p, hsa-miR-4728-3p, hsa-miR-6747-5p, hsa-miR-769-3p, hsa-miR-548y, hsa-miR-6737-5p, hsa-miR-10a-5p, hsa-miR-191-3p, hsa-miR-373-5p, hsa-miR-27a-3p, hsa-miR-146b-3p, hsa-miR-548au-5p, hsa-miR-1262, hsa-miR-3927-3p, hsa-miR-6807-5p, hsa-miR-6083, hsa-let-7f-2-3p, hsa-miR-30c-2-3p, hsa-miR-143-3p, hsa-miR-4282, hsa-miR-3158-5p, hsa-miR-548au-3p,
hsa-miR-23b-3p, hsa-miR-24-3p, hsa-miR-4665-5p, hsa-miR-377-5p, hsa-miR-493-3p, hsa-miR-3155a, hsa-miR-1277-5p, hsa-miR-3942-3p, hsa-miR-4763-3p, hsa-miR-548as-5p, hsa-miR-20a-5p, hsa-let-7c-3p, hsa-miR-196b-5p, hsa-miR-450a-2-3p, hsa-miR-208a-5p, hsa-miR-6720-5p, hsa-miR-646, hsa-miR-425-5p, hsa-miR-6512-3p, hsa-miR-887-5p, hsa-miR-1306-5p, hsa-miR-4286, hsa-miR-19a-3p, hsa-miR-375-3p, hsa-miR-6788-5p,
hsa-miR-4524a-3p, hsa-miR-423-5p, hsa-miR-1-3p, hsa-miR-188-5p, hsa-miR-6134, hsa-miR-4768-3p, hsa-miR-4252, hsa-miR-6131, hsa-miR-4775, hsa-miR-520f-3p, hsa-miR-1305, hsa-miR-130b-5p, hsa-miR-548d-5p, hsa-let-7f-5p, hsa-miR-889-5p, hsa-miR-4757-5p, hsa-miR-3621, hsa-miR-3190-5p, hsa-miR-3914, hsa-miR-1255b-5p, hsa-miR-6848-3p, hsa-miR-208a-3p, hsa-miR-6752-3p, hsa-miR-3909, hsa-miR-1252-5p,
hsa-miR-331-5p, hsa-miR-7850-5p, hsa-miR-607, hsa-miR-4795-3p, hsa-miR-877-5p, hsa-miR-3658, hsa-miR-661, hsa-miR-939-5p, hsa-miR-335-5p, hsa-miR-520g-3p, hsa-miR-6779-5p, hsa-miR-455-5p, hsa-miR-3670, hsa-miR-496, hsa-miR-3692-3p, hsa-miR-548ae-5p, hsa-miR-4716-5p, hsa-miR-4756-5p, hsa-miR-4716-3p, hsa-miR-141-3p, hsa-miR-30c-1-3p, hsa-miR-6816-5p, hsa-miR-625-5p, hsa-miR-6770-5p, hsa-miR-17-3p,
hsa-miR-3934-3p, hsa-miR-6754-5p, hsa-miR-7112-5p, hsa-miR-4739, hsa-miR-6731-5p, hsa-miR-7160-5p, hsa-miR-4722-5p, hsa-miR-185-5p, hsa-miR-1184, hsa-miR-642b-3p, hsa-miR-15b-5p, hsa-miR-6808-5p, hsa-miR-302b-3p, hsa-miR-4435, hsa-miR-6799-5p, hsa-miR-3689a-3p, hsa-miR-582-3p, hsa-miR-6812-5p, hsa-miR-616-5p, hsa-miR-25-3p, hsa-miR-3155b, hsa-miR-4701-5p, hsa-miR-485-5p, hsa-miR-106a-5p, hsa-miR-4694-5p,
hsa-miR-7111-5p, hsa-miR-6854-5p, hsa-miR-371b-5p, hsa-miR-6835-3p, hsa-miR-4732-3p, hsa-miR-6780b-5p, hsa-miR-6775-3p, hsa-miR-3196, hsa-miR-3173-5p, hsa-miR-1296-3p, hsa-miR-149-3p, hsa-miR-3165, hsa-miR-633, hsa-miR-6733-5p, hsa-miR-6785-5p, hsa-miR-1253, hsa-miR-144-3p, hsa-miR-3135b

microRNA set: JNK cascade (GO:0007254)
